glycine N-acyltransferase activity
Homo sapiens, Gene Ontology annotations

Catalysis of the reaction: acyl-CoA + glycine = CoA + N-acylglycine.

Identifier: GO:0047961
Parent terms: is a amino acid acyltransferase activity
Aspect: molecular function
Evidence codes: EXP inferred from experiment; IBA biological aspect of ancestor; IDA direct assay; IEA electronic annotation; ISS sequence or structural similarity; TAS traceable author statement

Genes annotated directly (6):
- BAAT (bile acid-CoA:amino acid N-acyltransferase): enables, IEA
- GLYAT (glycine-N-acyltransferase): enables, IDA PMID:22475485; TAS; IEA; IBA
- GLYATL1 (glycine-N-acyltransferase like 1): enables, IEA
- GLYATL1B (glycine-N-acyltransferase like 1B): enables, IEA
- GLYATL2 (glycine-N-acyltransferase like 2): enables, IDA PMID:20305126; EXP PMID:22475485; IEA; IBA
- GLYATL3 (glycine-N-acyltransferase like 3): enables, IEA; ISS; IBA
